Organism: Homo sapiens
Source: miEAA, miRTarBase mature

microRNAs (7):
hsa-miR-374b-5p, hsa-miR-511-3p, hsa-miR-4455, hsa-miR-6867-5p, hsa-miR-3152-3p, hsa-miR-374a-5p, hsa-miR-574-5p

microRNA set: SIM1
